Organism: Homo sapiens
Source: ChEA3 tissue library, all tissues
Content: genes co-expressed with the factor in samples of this tissue

Co-expressed genes (300):
UBR4, DDX17, CREBZF, WASH5P, NUP153, NR2C2, SRRM2, CNOT1, ACIN1, HNRNPA3, USP24, TRRAP, HUWE1, MDC1, ZNF507, OGT, EIF4B, HNRNPU, NUFIP2, SFPQ, KDM3B, PRPF8, PBX2, TOP2B, GTF2I,
ATXN2L, PRRC2A, XPO1, SNRNP200, PANK3, ILF3, EP400, WNK1, MED13L, ABCB10P4, SMG1, NUP205, CAPRIN1, BAZ2A, POM121, UBR5, PRKDC, SRCAP, DIDO1, CHD4, OSBPL9, KDM5C, NONO, TOMM20, CKAP5,
ZNF8-ERVK3-1, SP1, BTAF1, ASXL1, RNF169, SLC25A36, RBM33, RIC1, BRD2, KDM3A, CPSF7, DDX39B, UBXN7, WDR26, TRIP12, SMARCD1, RALGAPB, HP1BP3, DDX42, IPO7, XPO5, TOPBP1, TPR, ZC3H11A, PRRC2B,
PAXBP1, RFX7, LDB1, DDX3X, HOXB9, UBP1, XPO7, YLPM1, CPED1, SUPT6H, POLR2A, SUGP2, MKI67, SPEN, TRAPPC10, AFF4, STRN, ARL5B, SCAF8, MDN1, SF3B1, ZNF609, PHF10, RPL23AP42, PLCG1,
LRPPRC, MACF1, KHNYN, NUP214, HNRNPUL1, NFAT5, CRKL, GCN1, RBM12, PRAME, ATXN1L, SMC4, ICE1, NCR3LG1, AHCTF1, NSD2, SP3, USP34, CMTR1, ZNF664, MIB1, NIPBL, GOLGA8A, DCAF8, PIKFYVE,
VWDE, BAG6, MYB, OR51B4, SNX5, SYNGAP1, SAGE1, TAF1, ZNF207, PTAR1, SSX1, NUP210, ATP11B, PICALM, HECTD4, LENG8, BCOR, EP300, ALDH1A2, AFDN, NUP98, MAPK1, ZNF24, KAT6A, RP11-488L18.4,
SF1, MSI2, ANAPC1, PHF19, PCM1, CDK12, SF3B3, MYSM1, AHSA2P, MTOR, CHML, MED14, AP2B1, STT3B, SMG7, MTPN, MED13, KLHL15, BLTP1, CCAR2, NEMP1, FUS, DNHD1, FXR1, TASOR2,
HNRNPA1, ELK4, BIRC6, CIZ1, ESYT2, NSD1, MCM3AP, DHX9, NOP9, FNBP4, U2SURP, CANX, FAM168B, RBM15, EEF1G, KHDC4, TAF15, SCAF4, HIRA, HCFC1, ANKRD17, SMC1A, NUTM2D, CCDC14, PDCD6IP,
HECTD1, HNRNPK, POLE, TAB3, NIN, KMT2A, FUBP1, CYP4F35P, GABRE, PIM1, ADAMTSL4, ZMYM3, PTPRS, SCMH1, BX004987.1, GANAB, EIF3A, SETD1A, HS2ST1, MT-ND5, ZMYM4, CREBBP, HNRNPA3P13, PTPN11, VPS13D,
CCNT1, PPP1CC, SREBF2, HNRNPL, DENND11, DMXL1, TICRR, PDS5A, CHD2, MEX3C, LMNB1, RLIM, ARID1A, EEF1B2P8, KHSRP, CABIN1, GSE1, RANBP2, UBA2, ABL1, DNAJC10, XPOT, EIF2AK1, DCAF17, HTT,
MED12, CNOT3, UBAP2L, RPL4, CPSF6, DPY19L3, UBQLN1, MBTD1, ADAMTS14, GTF3C1, VHL, GTPBP2, AP1G1, TNPO1, GATAD2B, SOS1, DYNC1H1, UBN2, UBFD1, CTCFL, RHAG, ZFR, PHKA2, CEP85, ELP1,
CDK5RAP2, TCF20, POM121C, STAT5B, DDI2, HERC1, MEIOB, EEF2, IPO5, KHDRBS1, PURB, NKTR, EWSR1, PTP4A1, EIF4G2, CAD, ZFP91, TET3, PCNX1, TRA2B, TMEM131, DROSHA, HELZ, DYRK1A, OGA

Transcription factor: ZKSCAN8 (zinc finger with KRAB and SCAN domains 8)
